# vasodilation

Organism: Homo sapiens
Source: miEAA, miRPathDB GO Biological process mature

microRNAs (5):
hsa-miR-199a-3p, hsa-miR-200a-5p, hsa-miR-3659, hsa-miR-490-5p, hsa-miR-7159-5p
